# spermatogenic failure 99

Organism: Xenopus tropicalis
Source: Alliance of Genome Resources disease annotations
Evidence codes: IEA electronic annotation

A spermatogenic failure characterized by male infertility due to asthenoteratozoospermia with severely reduced sperm progressive motility, sperm with a thin midpiece, absence of the annulus, and disorganization of the mitochondrial sheath that has material basis in homozygous mutation in the SEPTIN4 gene (603696) on chromosome 17q22.

Associated genes (1):
- septin4 (septin 4): implicated via orthology, IEA based on SEPTIN4 (Hsa)

Identifier: DOID:0070728
Synonyms: SPGF99
Parent terms: is a autosomal recessive disease; is a spermatogenic failure
